microRNA set: Carcinoma, Non-Small-Cell Lung
Species: Mus musculus
Database: miEAA, MNDR mature

microRNAs (11):
mmu-miR-19a-3p, mmu-miR-224-5p, mmu-miR-200c-3p, mmu-let-7g-5p, mmu-miR-30a-5p, mmu-miR-675-5p, mmu-miR-137-3p, mmu-miR-183-5p, mmu-miR-193a-3p, mmu-miR-34a-5p, mmu-miR-141-3p
